Organism: Gallus gallus
Source: Gene Ontology annotations
Aspect: biological process
Evidence codes: IBA biological aspect of ancestor; IEA electronic annotation

Genes annotated directly (2):
- A0A8V0ZSH6: involved in, IBA; IEA
- SLC16A7 (solute carrier family 16 member 7): involved in, IBA

GO term: plasma membrane lactate transport
The directed movement of lactate across a plasma membrane.
Identifier: GO:0035879
Synonyms: lactate plasma membrane transport
Parent terms: is a lactate transmembrane transport
